Organism: Homo sapiens
Source: DGIdb

Targets (7):
- FEN1 (flap structure-specific endonuclease 1): DTC
- GMNN (geminin DNA replication inhibitor): DTC
- MTOR (mechanistic target of rapamycin kinase): DTC
- POLB (DNA polymerase beta): DTC
- RAD52 (RAD52 DNA repair protein): DTC
- RAD54L (RAD54 like): DTC
- WRN (WRN RecQ like helicase): DTC

Compound: SJ000071854
